Organism: Sus scrofa
Source: Gene Ontology annotations
Aspect: biological process
Evidence codes: IBA biological aspect of ancestor; IEA electronic annotation

Genes annotated directly (1):
- WDR75 (WD repeat domain 75): involved in, IBA; IEA

Genes annotated directly: involved in, IEA (6):
- BUD23 (BUD23 rRNA methyltransferase and ribosome maturation factor)
- HEATR1 (HEAT repeat containing 1)
- RIOK1 (RIO kinase 1)
- TRMT112 (tRNA methyltransferase activator subunit 11-2)
- UTP15 (UTP15 small subunit processome component)
- WDR43 (WD repeat domain 43)

GO term: positive regulation of rRNA processing
Any process that activates or increases the frequency, rate or extent of rRNA processing.
Identifier: GO:2000234
Parent terms: is a positive regulation of RNA metabolic process; is a regulation of rRNA processing
Regulates: positively regulates rRNA processing
